microRNA set: GO0042339 keratan sulfate metabolic process
Species: Homo sapiens
Database: miEAA, miRWalk GO mature

microRNAs (32):
- hsa-let-7b-5p
- hsa-let-7c-5p
- hsa-miR-1-3p
- hsa-miR-103a-3p
- hsa-miR-107
- hsa-miR-122-5p
- hsa-miR-124-3p
- hsa-miR-125b-5p
- hsa-miR-128-3p
- hsa-miR-155-5p
- hsa-miR-15b-5p
- hsa-miR-16-5p
- hsa-miR-18a-5p
- hsa-miR-192-5p
- hsa-miR-204-5p
- hsa-miR-20a-5p
- hsa-miR-21-5p
- hsa-miR-215-5p
- hsa-miR-221-3p
- hsa-miR-23b-3p
- hsa-miR-26b-5p
- hsa-miR-29b-3p
- hsa-miR-324-3p
- hsa-miR-335-5p
- hsa-miR-34a-5p
- hsa-miR-484
- hsa-miR-503-5p
- hsa-miR-615-3p
- hsa-miR-760
- hsa-miR-92a-3p
- hsa-miR-96-5p
- hsa-miR-98-5p
